Organism: Homo sapiens
Source: Harmonizome dataset GeneRIF Biological Term Annotations
Set type: biological term
Association: gene-biological term associations from literature-supported statements describing functions of genes
Measurement: association by literature curation

Genes (1443):
POU5F1, CCR2, PSMD4, FOXO4, SFTPC, PTPA, SLC25A1, ERN2, MUC2, FLT1, ZDHHC6, TFPT, CTNS, IFNG, CD19, CLDN2, DNAJB6, FIS1, ITGB7, BRCA1, PPP3CA, DES, CUL1, FLNB, TGFB1,
NANOG, GART, AIRE, ALKBH5, OLIG2, CFL1, FBXO11, KDM4B, TRD, CLCNKA, PDGFA, IMPDH2, XPA, ATM, SLC20A2, VEGFC, MKNK1, RAB26, FANCD2, TPI1, RPS13, HIRA, SOCS5, RACK1, SEPTIN9,
KDM5B, CREB1, FCGRT, NRF1, PHOX2B, BTRC, WNT16, NFATC2, AMELX, FGF1, NUP153, CTNNB1, GLIPR1, ALKBH7, GJB1, HSD11B2, CUL4A, GHRL, HMGB1, IGFBP3, GRK1, ABCG8, ZEB1, ORC6, APOB,
CPOX, MYOZ2, TRIO, PINK1, IDE, MID1, RAB27A, IGF1, TICAM2, RAPGEF4, INVS, SNCB, PPP1R13L, SLC5A5, SMS, UBN1, IDI1, CHRM1, OR1A1, BRCA2, MIR145, PTPN23, HES1, RAP2B, CPSF3,
PIM1, ABCB6, FH, RNR2, TNPO3, CLCN5, GRK6, IFNGR1, NFAT5, JUND, PMP22, ACADL, KCNJ8, FGD1, TSPY1, EPAS1, NFKB1, PTCH1, TBX5, IL4, GATA6, SPRY4, NONO, XKR8, TUBGCP2,
CDKN1A, TOP1, PAX9, NOTCH3, CAPN3, CFH, ATP1A1, FRK, RFX1, CHST6, TARDBP, KCNQ1OT1, SCFD1, PEBP1, GATA4, CAPRIN1, KRT16, PTPN1, IRF6, ADORA1, BOLA1, FHIT, TMEM138, CRISP2, PHACTR3,
SHPRH, TLX1, YLPM1, REST, PDX1, FXYD1, IL13, NR2E3, PPP4C, FOXA2, SMO, TFRC, PCP2, ITPA, MT-CYB, ABCC4, PAX2, CHD7, ZAR1, NUCLEOLIN, TFAP2C, PRKRA, OVOL3, MIR150, CASP8AP2,
SIRT2, IRF2, SFR1, POLG, SOX9, PRKCE, SOCS4, PDE4A, BCL2L11, SLC9B2, ABCG5, CSNK1A1, DECR1, WT1, HSP90AB1, ZFP36, HVCN1, CDH23, TSC22D1, CHCHD7, INO80, PPP6C, KCNMA1, CYP1B1, RUNX1T1,
HNRNPA1, HRAS, BDNF, ARF1, GTF2IRD1, GEMIN2, ANP32A, EPM2A, AGTR2, ABCG1, BOLL, MALAT1, HYOU1, PCSK1N, FOXG1, NPY1R, TRPV4, CNOT2, SLC29A3, SIAH1, MLLT3, XRCC6, GON4L, RHOA, BRD1,
ST8SIA4, RUNX2, DDB1, ERCC4, CDK9, PARK7, PRKD1, MAP3K5, DLC1, ADCY1, PAK2, HNF1A, SLBP, SNRNP200, HDGF, GZMH, PRICKLE1, ABCC8, DPP3, HLA-DRB3, DHDH, C5, MUC3A, LARS1, CTCF,
JAK3, NDUFV1, EPS8, CDKN1B, SOX2, ATP7A, SELENON, IKBKG, RLN3, HNF4A, PDGFRB, SQSTM1, CLSPN, TRPA1, KIF4A, NR2F1, PKD1, SUOX, PLIN2, ACSL6, ADAMTS13, ANXA13, CLCN1, SOD3, RPTOR,
TAB1, ORAI1, CASR, GJA1, CYP19A1, ELAVL1, DMBT1, HSP90AA1, HTT, ADHFE1, DCN, EIF4ENIF1, SLIT3, KDM1A, CYB561, MAP1LC3A, LARGE1, PAM, ALK, GPN1, GSC, AR, SMARCAL1, SKA1, G6PC2,
IRF3, TMSB15A, PUM2, SLC5A1, IL3, TKTL1, BCL2, ACE, MTM1, SNAI1P1, RNF41, OBSCN, NPAT, WAPL, CNKSR1, DEFA5, TMBIM6, CLN3, POC5, H19, ATAT1, GSK3B, NDUFA9, SIRT3, SLIT1,
ELP1, MCMBP, ACYP2, NEDD9, EIF4E, SYCP3, SHH, SLC20A1, SGMS2, OVOL1, LGALSL, CYP1A2, STOX1, ZAP70, ABCG2, EP300, TAF7, MAD1L1, TLR5, ASCL1, CYP1A1, LPL, XCR1, SSBP2, ADAM15,
GLA, RBFOX1, SYNE2, RS1, CADM1, RECQL4, LIN28B, GORASP2, TRA, CDKN2A, AGRN, F2R, UPF3B, PREP, GLI1, ITM2B, FOXP2, THG1L, NEDD8, SCN5A, ABCB1, MAP1B, CTBP1, ID3, EPCAM,
SPPL3, F11R, SLC26A5, APOD, ATF7IP, SHCBP1L, SCNN1B, CAND1, FUS, SOD1, MFF, CXCL8, PSEN2, RHO, STOM, COQ9, GTF3C1, PKP2, MET, APOBEC3F, CTNNA1, SPRN, ITGB1, DDX39B, GFI1B,
IGF2, PCDH1, HPX, TMEM216, ST8SIA2, GFAP, RAN, EDA, CDKN1C, ENTPD6, TRIAP1, POLR2B, FIGNL1, PRKCB, ADCY7, JMJD6, MYCN, PTEN, CDC6, AQP2, APC, RAD21, MKKS, SFTPD, STAT3,
KLF6, KCNN3, EXT1, HIC1, NDUFAF4, TOP3A, EIF3A, CD5, SLC48A1, FCN2, ATXN3, CD1D, DTL, TRABD2A, SCN9A, TAB2, CD1E, IRS1, TPP2, DSCAM, CISD2, HLA-DRB1, LRR1, RAD50, CDK11B,
GABRA1, TFAM, IRF2BP2, CNTF, MAP1A, NRAP, OCLN, AVP, NR2F6, PEG3, GSS, NGFR, QPCT, UBIAD1, SAMM50, PAPPA, CDC42, EIF3J, MASP1, CDH1, MCF2, MYO7A, ADRB2, CREBBP, PLP1,
RBL2, APOBEC3G, CTNNA3, EFHD2, SLC47A1, HCAR1, PAX3, SMARCA4, SSNA1, CLCF1, CBFA2T3, PRL, MAPK1, HFM1, KLF11, ORAI2, ATR, GNRHR, BECN1, BOC, MSN, MANF, THRA, BAX, DKC1,
MADD, GABRG2, DEFA1, TLX2, PPARG, SKI, ERBB4, SGCA, KCNQ4, NR5A1, TP53INP1, MMP13, FXR1, STAT1, SLC3A2, ERCC1, APBA2, CEP20, ADRA2C, GJB6, MEF2A, KRT14, DDR1, LHCGR, NLGN4X,
MC2R, MUC3B, ERH, F2, TRAF6, MYOC, RAB3D, ACVRL1, CASQ2, PPP2CA, IRF8, SLC31A1, NFKBIE, FAN1, VPS51, NHERF2, SLURP1, PDZD4, TRIM63, ZIM2, SIN3B, BMP1, EIF6, EWSR1, HPSE,
ORAI3, POLK, TSC22D4, COX19, PPIA, CD44, SLC10A1, PIGF, SLC22A2, BARD1, TRAF3IP2, LCT, MAP2K2, PTX4, MTTP, SRPK2, POFUT1, ABCA3, BCL2L2, GLTP, TNF, TCF7L2, ERRFI1, YWHAQ, STK17B,
MSX1, PAPOLA, IHH, ST8SIA1, PDHA1, CTDNEP1, DPY30, HDAC5, PPP1CC, ANGPT2, LCTL, PRKCG, HLA-DMB, RGS2, SPI1, ILF2, CXCR4, SAA1, KDM5C, HDAC1, CSMD2, ENTPD3, CALR, SPAG16, EZR,
NCMAP, EGFR, IDH1, FOXO3, NSUN2, RIGI, HLA-C, XRCC5, CAV1, SWSAP1, RMI1, KCNJ4, ASF1A, SYN1, PPARA, HAT1, KDSR, PCDH15, MAP1LC3B, ARL13B, TLR3, IFI16, GRHL3, HK1, HMCN1,
MTSS1, PRPF8, SLC6A1, BPIFB1, GATA3, DCX, SERPINC1, VPS35, ARX, GFM1, CUX1, STK11, MAPK14, MOV10, SGO1, ZNF268, MIR21, MC4R, MYC, CENPE, GFER, WAS, CLK2, CSMD3, SLC25A4,
CCND2, HDAC4, GRM1, DOCK2, VAPA, CPAP, EMP3, CHEK2, TLN1, FASN, MPC1, CPEB3, MOB1A, LPIN1, PPM1D, SNAI1, COL4A3, ESCO1, HABP4, RPE65, TERT, CSNK2A1, PALB2, MYD88, CNOT3,
GLI3, MDM4, NAIP, COX7B2, EIF3B, APOA1, MCM2, CSF3R, ITGB2, HINFP, ACVR2B, HLTF, HIF1A, RAC2, SMARCD3, KMT2D, SLC30A8, SERBP1, ITCH, ODC1, ACHE, TGS1, AGO1, AURKB, NOTCH1,
PTBP1, MT-ND5, KIT, HCK, POMT1, RAG2, ODAM, NPY5R, METTL21A, KDR, CEBPB, PTH, ADIPOQ, JAK1, NYX, HSPA9, DNAJA3, MLXIPL, SMAD3, TST, F9, ELOVL4, SERPIND1, TRAPPC2, GNAT2,
RAD23A, SUPT5H, FBXO5, NAGPA, CSTF3, NEDD4, PLAAT1, SHOX, NR0B1, TRNT1, HJV, TSC22D2, GLRX5, CDK2, IL6, RECQL, UPF1, SWI5, NPY2R, CD6, CHRM3, MAPK3, MAOA, REG3A, SP1,
DOCK1, DNLZ, SETD7, SHARPIN, CUL5, PMEL, NOLC1, SRY, TAF1, FZD5, OLR1, PLG, NF1, FMR1, LCN1, ASPG, RBPJ, KLRK1, FOXC1, ATF6, SMPD3, POMT2, TP73, SLC28A3, LPAR1,
CYLD, GYG1, ARF6, CCR4, CACNA1A, TFB1M, GPAA1, PALS1, PLD2, MED15, DHX9, FOXL2, BHLHA15, SYT6, DOT1L, GPC1, TRH, MYB, CHGA, USP8, LMO4, ADAMTS1, SNX17, KATNA1, NEDD4L,
E2F4, COL9A1, IL3RA, MIR140, MDC1, USO1, CISH, FOS, CDON, DAXX, LAMC3, MAP3K1, WNT7A, HUWE1, KCNH2, ITGB3, CHIT1, HIP1, PROX1, FLNA, LIMK1, MEF2C, ZFYVE19, DLX3, VDR,
FOXA1, ARAF, CXADR, RPSA, EDC3, PYGO1, RBM12, TFPI2, CCL21, SLC10A2, B3GAT2, TWIST1, DNM2, RAD51, EYS, ITGA2B, ANKLE1, FFAR3, TNFRSF13B, YAP1, KIAA0586, NIPAL3, HBB, ARL6IP5, KIF5B,
BMP2, GLRA1, TMPRSS11A, MIR155, TTN, PSPC1, LAMC1, PLCH1, PFKFB3, TCF4, MDM2, SH3RF3, RET, ATF1, CUL4B, CD209, HOXA13, MTUS1, PIN1, LANCL1, ERO1A, HIBCH, KRT8, GALNT3, CRNKL1,
DOCK9, CNOT1, NR4A2, CHEK1, ID1, REN, FOXO1, KEAP1, ANLN, ITGAV, WNT5A, SGMS1, BIRC3, RFX2, ERCC3, GLTPP1, ARRDC3, SIRT1, PER3, CD3G, ELK1, TMSB15B, SLC1A6, RBBP8, FADD,
TMEM9, FXR2, HLA-B, LIPC, SGK1, SOX11, UCK2, SMARCAD1, NR3C1, LETM1, KRT3, TAP2, MIR148A, CIITA, RXFP1, POFUT4, TUBB7P, TSHR, ERLEC1, ABL1, GJA3, PCSK9, HTR2A, ENPP2, SPEN,
HOXB13, H2AC20, SEPTIN14, MMP3, LAMP3, PRMT1, GATA2, DDX10, POMC, DHX36, MTX2, ACOT12, RUNX3, MYH11, F13A1, MAPT, FDFT1, CMTM3, B3GLCT, CXCL12, FEM1C, WFS1, TDG, ALB, GOLGA5,
SH3TC2, LGI1, COX4I2, IGFBP2, LRP6, LRRK2, URM1, POFUT3, KCNQ1, INS, TRPV3, ARSA, TERC, AKT1, TRIM21, CCR3, APP, PRPS1, STAT2, IRF9, MAFA, NPC1, ACVR1, SLC24A2, NEIL1,
IGFBP1, MEF2D, RRP36, RFXAP, RDX, MSRA, SLC6A4, LGALS1, FSHB, AOC1, CD164, OS9, ZNF703, IGF1R, DAG1, RNASET2, HAMP, TRAP1, RXFP3, SERPINA5, ZBTB7B, MCTP2, VCP, MAVS, CAP2,
PIK3CD, CNR2, LAMA5, SSB, PPM1A, PPP3R1, AURKC, ESRRA, STAT5A, KISS1, MUC1, EMX2, MMP2, FGFR1, U2AF2, CEBPA, RBFOX2, SUPT16H, TAF3, MCL1, WEE1, ELN, NPY4R, ZDHHC8, PABPC1,
VKORC1L1, ERP29, TYRP1, DIO2, CCR5, BAIAP2, ETV6, IGFBP5, HLA-A, CLIC1, SP3, TRPV1, MTX1, HHEX, TMEM43, NR1I3, CRYAB, NIPA1, COG4, FOXP3, MMP14, SLC26A3, SLA, PNPT1, CHCHD4,
TRB, PSEN1, APLF, RNASE3, NLRC4, BCHE, CAMKMT, SLIT2, FFAR2, LHX3, LIN28A, MC3R, LEPR, F10, NPHP4, ZDHHC5, HNRNPA2B1, GPR17, SART3, B4GALT7, UMOD, NPHS2, UBL4A, ERBB2, JAK2,
ACTA1, NR2E1, KIN, SYT7, AKAP1, EEF2K, CUTC, BSCL2, VAPB, FBH1, SMC3, KHDRBS1, LPIN2, SUPV3L1, COQ2, CCNB1, EIF4A3, SCN10A, VKORC1, MT-CO1, IREB2, H2AZ1, BLM, ZNF804A, YIPF5,
RPA2, KMT2B, HTR2C, STAT5B, IFNW1, TNFAIP6, ZIC1, RAI1, KMT2C, PPP1CA, ITGB5, CBX5, CRYBB1, KRT5, FAM110A, SMN1, SAMHD1, SRSF2, HIF1AN, BCL11A, SPON1, BCL2L1, TET2, MRAP, STIM1,
FERMT2, FGG, SLC38A2, OR1A2, SERPINE1, SNCA, ALOX15, NTRK2, GOLGB1, DROSHA, TUBB4A, DNMT3B, PRIM2, POLI, TAF2, ROBO3, PPP1R2, MON2, SLC1A1, TAF9, MITF, NDC80, CFTR, SSBP1, IFNA2,
SLC6A20, NOAZFP, FANCE, ESR1, EPB41, FSCN1P1, MTDH, TYMS, YARS1, GABRB2, FBP2, VPS4A, TSFM, UNC119, CBL, PILRA, LAT, BOLA3, H2BC8, DYRK1A, AFG3L2, EGR1, SCX, MZB1, NUP98,
KRT12, ITGA4, MIR34C, MIR9-2, CPT1A, EPB41L5, HERC2, PRKAB1, MIRLET7B, CAAP1, SLC15A1, ABCC1, DLD, SRC, MAOB, ANKLE2, FOXD4, HNF1B, SOST, DND1, MCM3AP, MAP3K10, SLC66A1, RPS19, XBP1,
VEGFA, GLP1R, MYOD1, FEN1, SERPINF2, PHPT1, CUL2, KRT9, JAG1, SELPLG, ACE2, DET1, XCL1, HEY2, PFN3, HLA-E, LRAT, TICAM1, NLRP3, TRIM71, NR0B2, KMT2A, TIRAP, MAP2K1, SMARCB1,
DAB1, EIF4G2, SF1, TAB3, PCK1, STIL, LMF1, GLRX2, APEX1, PRAME, ZFP57, PRKDC, RAF1, TP63, PTF1A, ULK1, SOCS3, GCM1, GGA1, FXN, GSTP1, COL2A1, FLT4, SDC1, PCOLCE,
DLG1, PLK1, TP53INP2, NAA40, BAK1, HSPB1, CHRNB4, HIKESHI, LACRT, CIAO2A, RAD51AP1, C1QL1, AGPAT3, TNRC6C, CPSF2, ANKH, PAPOLG, UCP2, GHSR, STK3, DMD, PROM1, VWF, SPOP, IGF2BP1,
GNAQ, CALHM1, SSH1, SCYL2, KRAS, SPAST, ZIC2, SGTA, MCM7, WIPI1, IL18RAP, SLC35C1, PCNA, NR2F2, ALKBH3, PRKN, SLC25A33, EMC4, BSG, STING1, SIGLEC1, ATOX1, FAF2, SPP1, HDDC3,
BST2, CDKL3, MCTP1, APBA1, EGR2, CCL2, NCOA3, PGLYRP1, PPP1R12A, SCN4A, RB1, CDK5, NCOA1, SLC30A9, CFHR1, CD9, MMP26, SLC15A2, PTPN14, OLIG1, COX18, VTN, RBM8A, HDAC6, PTK7,
CSMD1, STX5, TPM1, OFD1, CDT1, MTOR, CDK1, HDAC9, SRGAP2, DMC1, FERMT3, DZIP1, ATP7B, CLEC6A, HDAC2, SMG6, EIF4EBP1, KCTD7, RABAC1, SMN2, PLAGL1, CTC1, IRF1, CD81, ZC3H14,
CPNE1, TUBGCP3, MAP6D1, PRKACA, PRC1, MC1R, CHM, PGAM5, CBR3, CD4, MT-ND1, EVL, FPR1, NECTIN1, TRPC4AP, STX6, APH1A, SLC9A1, CBFB, BYSL, PRKCD, MIP, AP2M1, PTAFR, SCN1A,
MMP9, DYM, PSENEN, FANCM, DDR2, VIPAS39, PRPF31, AGO2, MECOM, SMAD4, MR1, PRNP, ETS1, ETF1, TP53, NUP85, POLL, PRDM1, PTK6, IL10, CUL3, MIR17, POLRMT, GPIHBP1, EIF4G1,
AFF2, OXT, DIO3, CSF2, ST14, CDCA5, OVOL2, ALDH1L1, ADORA2A, DMPK, SLC22A1, ITGAL, CHCHD1, TFAP2A, EMD, TNFRSF10A, ZSWIM6, TIMM17A, TDP1, LYN, MYH1, NPHS1, LAMC2, RBPJL, RAB4A,
CNNM4, IL5, GBF1, OTOF, GLRX3, SNAP25, GJB2, RYR1, PSMC4, NBN, PMVK, PLAA, MIR144, NASP, CYP2C9, HAND2, VHL, TENM1

Gene list: conserved
